GO term: animal organ morphogenesis
Species: Canis lupus familiaris
Database: Gene Ontology annotations
Description: Morphogenesis of an animal organ. An organ is defined as a tissue or set of tissues that work together to perform a specific function or functions. Morphogenesis is the process in which anatomical structures are generated and organized. Organs are commonly observed as visibly distinct structures, but may also exist as loosely associated clusters of cells that work together to perform a specific function or functions.
Identifier: GO:0009887
Parent terms: is a anatomical structure morphogenesis; part of animal organ development
Child terms with annotated genes: heart morphogenesis (109); gland morphogenesis (9); genitalia morphogenesis (4); odontogenesis (38); skin morphogenesis (4); embryonic organ morphogenesis (91); muscle organ morphogenesis (36); animal organ formation (10); skeletal system morphogenesis (65); brain morphogenesis (5); trabecula formation (5); bone morphogenesis (23); lung morphogenesis (4); cartilage morphogenesis (1); kidney morphogenesis (28); uterus morphogenesis (2); mesenchyme morphogenesis (19); ureter morphogenesis (1); sensory organ morphogenesis (79)
Aspect: biological process
Evidence codes: IBA biological aspect of ancestor; IEA electronic annotation

Genes annotated directly: involved in, IEA (38):
- GREM2 (gremlin 2, DAN family BMP antagonist)
- NBL1 (NBL1, DAN family BMP antagonist)
- LAMB2 (laminin subunit beta 2)
- FBN3 (fibrillin 3)
- LAMA1 (laminin subunit alpha 1)
- CDX2 (caudal type homeobox 2)
- LAMB4 (laminin subunit beta 4)
- NTNG2 (netrin G2)
- CDX1 (caudal type homeobox 1)
- PITX2 (paired like homeodomain 2)
- LAMC2 (laminin subunit gamma 2)
- GREM1 (gremlin 1, DAN family BMP antagonist)
- NTN3 (netrin 3)
- PRICKLE1 (prickle planar cell polarity protein 1)
- NOTCH2 (notch receptor 2)
- CDX4 (caudal type homeobox 4)
- ASXL3 (ASXL transcriptional regulator 3)
- FBN2 (fibrillin 2)
- NTN1 (netrin 1)
- MSX1 (msh homeobox 1)
- COL9A1 (collagen type IX alpha 1 chain)
- LAMA2 (laminin subunit alpha 2)
- SFRP4 (secreted frizzled related protein 4)
- TCAP (titin-cap)
- LAMC1 (laminin subunit gamma 1)
- MSX2 (msh homeobox 2)
- NEK8 (NIMA related kinase 8)
- NOTCH3 (notch receptor 3)
- LAMB3 (laminin subunit beta 3)
- NTN4 (netrin 4)
- FAT3 (FAT atypical cadherin 3)
- NTNG1 (netrin G1)
- LAMA3 (laminin subunit alpha 3)
- LAMB1 (laminin subunit beta 1)
- NTN5 (netrin 5)
- LRP5 (LDL receptor related protein 5)
- LAMC3 (laminin subunit gamma 3)
- TGFB3 (transforming growth factor beta 3)

Genes annotated directly: involved in, IBA (5):
MEIS2, PBX1, MEIS1, PBX3, PBX2

Genes annotated directly: involved in, IBA; IEA (4):
- FOXF1 (forkhead box F1)
- FOXF2 (forkhead box F2)
- ASXL2 (ASXL transcriptional regulator 2)
- ASXL1 (ASXL transcriptional regulator 1)

Further genes annotated to more specific terms (285):
A0A8I3NZU7 ACP4 ACTN3 ACVR1 ADAMTS19 ADAMTS5 ADGRG6 ALPK2 ALX1 AMBN AMELX AMTN ANKRD1 ANKRD11 AQP1 AQP3 ASB2 ASCL5 ATF2 ATF4 AXIN2 BCOR BMP10 BMP4 BMP7
BMPR1A BMPR2 C12orf57 CALB1 CCDC40 CCM2L CER1 CFTR CHD7 CITED2 CLRN2 COL13A1 COL1A1 COL28A1 COL3A1 COL5A1 COL5A3 CRB1 CRB2 CRIP1 CTNNA2 CTNNB1 CTSH CYP26B1 DCHS2
DLL4 DLX5 DNAAF1 DNAAF19 DSCAML1 DSP DSPP DVL1 DVL2 DYNC2I1 DZANK1 EDA EDN1 EDNRA EFEMP2 EIF4A3 ELF3 ELN ENAM ENG EPHA2 EPHB2 EPHB4 ERRFI1 EYA1
FAM20A FAM20C FBN1 FGF1 FGF8 FGFR2 FGFR3 FHL2 FLRT2 FOXE3 FOXH1 FOXI3 FOXJ1 FZD5 GAS1 GATA3 GATA4 GATA5 GATA6 GDNF GJA5 GSC GSK3A HAND1 HAND2
HAS2 HDAC1 HES5 HEY2 HEYL HHIP HIPK2 HOXA1 HOXA3 HOXA4 HOXA9 HOXB3 HOXB4 HOXB9 HOXC11 HOXC4 HOXC5 HOXD3 HOXD4 HOXD9 HS3ST3A1 HTR2B ID2 ID3 IFITM5
IFT122 IHH ILK INHBA INPPL1 INTU IRX3 ISL1 ITGB6 JAG1 KCNQ1 KIF26B KLK4 LCTL LEMD2 LGR4 LHX1 LOC119868741 LOC119876865 LOC489516 LOC609612 LRIG1 LRIG3 LRRK2 LTF
MED1 MESP1 MESP2 MFAP2 MFAP5 MMP13 MMP20 MRPL17 MTHFD1L MYBPC3 MYL2 MYL3 MYLK MYLK2 MYO3B MYO6 MYO7A NECTIN3 NEUROG1 NHERF1 NIPBL NOG NOTCH1 NPHP3 NPPC
NPR2 NPY1R NPY2R NPY5R NRL NRP2 ODAM OSR1 OTOP1 OTOR PAX8 PDGFRA PDZD7 PERP PHACTR4 PKD2 PKP2 PLS1 PLXND1 POC5 POU3F4 POU4F1 PPP1R35 PROM1 PROX1
PSEN1 PTF1A RAB33B RBM20 RDH13 RELT RFLNA RFLNB RP1 RPGR RPGRIP1 RPGRIP1L RS1 RYR1 S1PR1 SALL1 SAMD7 SDK2 SEMA3C SERPINE1 SFRP2 SH3PXD2B SHANK3 SHOX2 SIX2
SIX3 SIX4 SLC24A4 SLC6A4 SLIT3 SMAD4 SMAD6 SMAD7 SMO SNAI1 SOBP SOX11 SOX12 SOX17 SOX4 SOX9 SP6 SSUH2 STC1 STRA6 TAF10 TBX19 TBX2 TBX20 TBX4
TBX5 TBXT TDRD7 TENM3 TFAP2B TGFB1 TGFB2 TGFBR2 TGFBR3 TH THY1 TIFAB TMEM119 TMIE TMT1A TNNC1 TNNT2 TPRN TRPV4 TSPEAR TTC39C TTN TWIST1 USH1C VPS51
WHRN WNK4 WNT10A WNT11 WNT5A WNT6 WT1 ZFPM1 ZFPM2 ZHX2
